microRNA set: magnesium ion binding (GO:0000287)
Species: Rattus norvegicus
Database: miEAA, GO Annotations indirect mature

microRNAs (3):
- rno-miR-1-3p
- rno-miR-200a-3p
- rno-miR-206-3p
